Disease: Ullrich congenital muscular dystrophy
Species: Danio rerio
Database: Alliance of Genome Resources disease annotations
Description: A congenital muscular dystrophy that is characterized by congenital weakness, hypotonia, proximal joint contractures, marked hyperlaxity of the distal joints, with a loss of ambulation (if achieved) and uniform respiratory insufficiency during childhood that has material basis in mutations in COL6A1, COL6A2 and COL6A3 genes.
Identifier: DOID:0050558
Synonyms: late onset scleroatonic familial myopathy; muscular dystrophy, Ullrich type; scleroatonic muscular dystrophy; UCMD; Ullrich disease; Ullrich scleroatonic muscular dystrophy
Parent terms: is a autosomal dominant disease; is a autosomal recessive disease; is a Sclerosis; is a Collagen VI-related Myopathy
Child terms with annotated genes: Ullrich congenital muscular dystrophy 1B (1); Ullrich congenital muscular dystrophy 1C (1); Ullrich congenital muscular dystrophy 1A (1); Ullrich congenital muscular dystrophy 2 (2)
Evidence codes: IEA electronic annotation; TAS traceable author statement

Associated genes (2):
- col6a1 (collagen, type VI, alpha 1): implicated, TAS PMID:20338942; TAS PMID:24852368
- col6a3 (collagen, type VI, alpha 3): implicated, TAS PMID:20338942 | implicated via orthology, IEA based on Col6a3 (Mmu)

Further genes annotated to more specific terms (3):
- col12a1a (collagen, type XII, alpha 1a)
- col12a1b (collagen, type XII, alpha 1b)
- col6a2 (collagen, type VI, alpha 2)
